rigidity
Homo sapiens, Harmonizome dataset GeneRIF Biological Term Annotations

Continuous involuntary sustained muscle contraction. When an affected muscle is passively stretched, the degree of resistance remains constant regardless of the rate at which the muscle is stretched. This feature helps to distinguish rigidity from muscle spasticity. (Human Phenotype Ontology, HP_0002063)

Set type: biological term
Association: gene-biological term associations from literature-supported statements describing functions of genes
Measurement: association by literature curation

Genes (31):
- ADAMTS13 (ADAM metallopeptidase with thrombospondin type 1 motif 13)
- AGO3 (argonaute RISC catalytic component 3)
- APOA1 (apolipoprotein A1)
- ARHGAP31 (Rho GTPase activating protein 31)
- AURKA (aurora kinase A)
- AURKB (aurora kinase B)
- B2M (beta-2-microglobulin)
- BCAR1 (BCAR1 scaffold protein, Cas family member)
- CD3G (CD3 gamma subunit of T-cell receptor complex)
- CDC42 (cell division cycle 42)
- CENPA (centromere protein A)
- COL1A2 (collagen type I alpha 2 chain)
- CRYGD (crystallin gamma D)
- DKK1 (dickkopf Wnt signaling pathway inhibitor 1)
- DLD (dihydrolipoamide dehydrogenase)
- DSP (desmoplakin)
- FHL1 (four and a half LIM domains 1)
- FYN (FYN proto-oncogene, Src family tyrosine kinase)
- HLA-B (major histocompatibility complex, class I, B)
- ITGA2 (integrin subunit alpha 2)
- KIF2C (kinesin family member 2C)
- MTUS2 (microtubule associated scaffold protein 2)
- PACSIN3 (protein kinase C and casein kinase substrate in neurons 3)
- PANK2 (pantothenate kinase 2)
- PDHX (pyruvate dehydrogenase complex component X)
- RHO (rhodopsin)
- ROCK1 (Rho associated coiled-coil containing protein kinase 1)
- TGFB1 (transforming growth factor beta 1)
- TTN (titin)
- VWF (von Willebrand factor)
- WNT1 (Wnt family member 1)
